# dipeptide transmembrane transport

Organism: Pseudomonas aeruginosa PAO1
Source: Gene Ontology annotations
Aspect: biological process
Evidence codes: IEA electronic annotation

The directed movement of a dipeptide across a membrane by means of some agent such as a transporter or pore. A dipeptide is a combination of two amino acids linked together by a peptide (-CO-NH-) bond.

Genes annotated directly: involved in, IEA (4):
- PA4503 (ABC transporter permease)
- PA4504 (ABC transporter permease)
- PA4505 (ABC transporter ATP-binding protein)
- PA4506 (peptide ABC transporter ATP-binding protein)

Identifier: GO:0035442
Synonyms: dipeptide membrane transport
Parent terms: is a oligopeptide transmembrane transport; is a dipeptide transport
